GO term: ionotropic glutamate receptor signaling pathway
Species: Macaca mulatta
Database: Gene Ontology annotations
Description: The series of molecular signals initiated by glutamate binding to a glutamate receptor on the surface of the target cell, followed by the movement of ions through a channel in the receptor complex, and ending with the regulation of a downstream cellular process, e.g. transcription.
Identifier: GO:0035235
Synonyms: ionotropic glutamate receptor signalling pathway
Parent terms: is a glutamate receptor signaling pathway; is a ligand-gated ion channel signaling pathway
Child terms with annotated genes: NMDA selective glutamate receptor signaling pathway (1); AMPA selective glutamate receptor signaling pathway (1)
Aspect: biological process
Evidence codes: IBA biological aspect of ancestor; IEA electronic annotation

Genes annotated directly (3):
- GRIN1 (glutamate ionotropic receptor NMDA type subunit 1): involved in, IEA; IBA
- GRIN3A (glutamate ionotropic receptor NMDA type subunit 3A): involved in, IBA
- GRIN3B (glutamate ionotropic receptor NMDA type subunit 3B): involved in, IBA

Genes annotated directly: involved in, IEA (15):
GRIK4, GRIA2, GRID1, GRIA1, GRIN2B, GRIK5, GRIK2, GRIN2D, GRIK3, GRIN2A, GRID2, GRIA3, GRIN2C, GRIK1, GRIA4

Further genes annotated to more specific terms (2):
- ADRB2 (adrenoceptor beta 2)
- NLGN1 (neuroligin 1)
